# X-linked spondyloepiphyseal dysplasia tarda

Organism: Xenopus laevis
Source: Alliance of Genome Resources disease annotations
Evidence codes: IEA electronic annotation

A spondyloepiphyseal dysplasia that is characterized by impaired growth of bones of the spine and the ends of long bones in the arms and legs and has material basis in mutation in the SEDL gene on chromosome Xp22.

Associated genes (2):
- trappc2.L (trafficking protein particle complex subunit 2 L homeolog): implicated via orthology, IEA based on TRAPPC2 (Hsa)
- trappc2.S (trafficking protein particle complex subunit 2 S homeolog): implicated via orthology, IEA based on TRAPPC2 (Hsa)

Identifier: DOID:0080362
Synonyms: SED tarda, X-linked; X-linked SED; X-linked SEDT
Parent terms: is a spinal disease; is a X-linked recessive disease; is a spondyloepiphyseal dysplasia tarda
